# hsa-miR-374b-5p

Organism: Homo sapiens
Source: ENCORI (starBase), predicted sites supported by Argonaute CLIP-seq

Targets (1945):
PCDH10, AC099850.2, CMTM6, ZFP91, G2E3, ST8SIA4, ZCCHC2, CBL, TBCC, ARHGEF10L, CCND1, DCAF17, NIN, SYNM, HIVEP2, GSPT1, ZNF281, PEX13, SERTM1, SON, NDFIP2, SLC7A2, CPED1, MISO1, LMO2,
MOCS2, LMBRD1, KDR, SPTLC1, MED15, STYX, WDFY3, ERG, HOXA11, EDIL3, PLSCR1, TNFAIP3, USP31, RCN2, KIAA0408, KATNAL1, P2RY1, RBM39, IKBKB, SNRPA1, ARID4B, TIPARP, ZNF644, STC1, FAM222B,
UBE4A, TRIM23, ARHGAP5, NEMP1, TMED10, TJP1, ADGRL2, G3BP1, SOS1, ZNF257, ACADM, ENSA, SNX16, PDE3A, RFX3, CADPS2, TAF7, WWTR1, ASAP2, FAM222A, CNOT6, TVP23C, ACTN1, CD109, CLCN5,
TSNAX, STX6, PRKAA1, PPIL4, ZNRF2, RDX, ZNF493, ARHGAP18, RUNX1, IPO7, FBXO45, PSMA3, NFAT5, CFAP298, PLSCR4, LPL, PRKAA2, CXCL1, GNAI1, LARP1, GUCY1A2, HES1, SELENOI, AL135905.2, HIPK1,
RAB2B, CPEB2, RECK, FZD8, HOXA10, ACTR1B, MOCS3, CBFB, EYA1, FZD6, CPNE3, TFDP1, ACER3, RAB3IP, NR4A3, B4GALT6, GUCY1B1, ITGA4, STK35, SRSF4, HADHB, C1D, USP42, ZNF721, FNDC3B,
MYEF2, ZNF507, CDK17, HSPA13, C9orf78, KLF5, STX16, HSPA9, ARHGAP29, MGAT4A, NRP2, EIF3L, PARD6B, MTMR12, PLAG1, NIP7, THUMPD1, DEPDC1B, BMP2, ADM, NSFL1C, KALRN, DCAF7, KIDINS220, SCAF11,
RBM48, RAB10, EML4, ATP8A1, BCL10, TMEM143, MITF, TAGAP, SLC25A5, RAD50, RHOBTB3, ZBTB11, LSM5, TRA2A, TACC1, OCRL, WASL, COQ10B, CLIC4, ZNF626, RAB8B, RSF1, KLF9, CBX4, IPMK,
MYO5A, PICALM, IKBIP, IDH1, SEC62, GLI3, ACLY, CISD1, CRIM1, DDX21, PAIP2, NPAS2, TOM1L2, PHF10, BLTP1, DNAJB9, RBM26, KLF3, PKN2, SETD5, CCNG2, CSDE1, PIP4P2, DMXL1, PFDN4,
REXO2, ZBTB5, PSD3, PHF6, TPD52, SYF2, BOLA3, CHD6, ABHD18, FOSB, ZDHHC17, AQP1, SOCS4, ZMYM1, MED14, VAMP2, PHF5A, FAM13A, RAB3B, DSTYK, TRMT112, ARHGAP20, ACTN4, ASXL2, JMY,
FBXL12, GMEB1, PI15, TTC5, ATAD1, BNIP3L, SMG8, MIER1, DSN1, UTRN, GTF2H5, PITX2, XPR1, MGA, REEP3, ABCE1, FBXO33, IKZF2, KCNC2, YOD1, VSTM2A, ENTPD4, SKI, RGS5, PDGFC,
VSNL1, COMMD8, SERBP1, SMAD2, BOD1L1, TENT5A, PCLO, BRD7, SNRK, PRAG1, SERINC1, GCLM, RFX7, PDCL, ATP1B2, HEG1, MINPP1, TMEM123, CCL22, SMAP1, MEX3D, PMEPA1, ZNF302, SKIC8, CAB39,
ELAVL2, HSD17B12, ATM, TIMCC, RICTOR, LRIG3, PPAT, DPP8, VAPB, RAD23B, KCTD12, SLC7A1, PLXNA2, AGL, IL1RAP, FZD3, ATRNL1, GCNT1, SPTSSB, TVP23B, UBR3, MYH10, RECQL, RETREG3, ZFYVE16,
SYNCRIP, SEH1L, NR1D2, DIP2C, LPP, ST7, YRDC, DOK6, NIFK, RO60, KDM5B, TRIM44, PCMT1, RMP64, CTDNEP1, MIB1, NIPAL1, MRPS16, AL136295.4, TLK1, GASK1B, ODR4, TNS1, ANTXR2, CDC42BPB,
ZNF704, MB21D2, TMEM184C, NCBP1, PRDM1, HIVEP1, LUZP1, TNPO1, PGAP1, TMEM128, VTA1, LHFPL2, AJUBA, DPY19L4, LPAR3, HNRNPDL, PPM1K, SAP18, ELMOD2, APC, SKIL, MTMR4, FGB, PTEN, BAG4,
YTHDF2, MAP3K12, TAB2, STXBP5L, FAF2, SH3BGRL, SENP6, RBFOX2, AHI1, GTF2A1, TAF5L, SOX4, VPS36, SNTB2, PCDHA7, RAB22A, MAP3K21, USP48, ECT2, GPNMB, ZNF148, UBE2D1, AFF3, NCKAP5, BAZ1B,
SOCS6, PDP2, HS2ST1, ZNF25, NCOA7, HNRNPA3, RAI14, HCFC1, ATP2B2, KIFBP, POLR1F, ACYP1, LATS1, CALU, TP53BP2, MSANTD4, MMRN1, EVI2B, MPC1, UBE2K, LLPH, CCND2, ZNF621, CD164, CREB5,
SH3PXD2A, EXOC7, RNF44, SMCHD1, AXIN2, TAF2, MAMDC2, CRK, PCDHA11, TOMM20, PRRC2C, CRYBG3, AFTPH, ZNF516, MAPRE1, PTTG1IP, NABP1, TMEM192, VCPIP1, SOCS5, NCOA6, SYNGR2, SHCBP1, ARHGEF12, SMARCA5,
PLOD2, MECP2, MYLIP, MEIS1, TMEM135, DNAJC24, GPR135, SLC8A1, SLC25A36, USP53, NAPB, PGM2L1, RBM41, SIX4, MEF2A, ASAP1, DCBLD1, EPHB4, STEAP2, ENO2, GNB5, LATS2, FLRT2, UBE2J1, TMTC3,
KLF6, DZIP1, WDR20, RAB12, SLC2A13, AC004687.2, MEGF10, L1CAM, ELL2, NANP, NAMPT, NFIB, NT5E, MAP7, RAPH1, CCNT2, XIRP2, GMFB, FCF1, PSME3IP1, C11orf58, EMC7, ZNF780A, SNX18, ARCN1,
LIN28B, PPP2R5E, PAFAH1B1, ZNF652, ATP6AP2, PROS1, RCOR1, LTV1, SARAF, PDZD8, SCN9A, HMGCR, ERBIN, NKIRAS2, CMPK1, CDKN2B, CRTC2, STAU1, SRP14, KLHDC2, IDS, PPP1R15B, BZW2, CLINT1, NRAS,
DDX55, GDA, KDELR2, BMPR2, TMEM245, MBNL2, CCDC126, NOVA1, MAN2A2, SLC16A1, RASSF8, SORL1, B3GNT5, GOLPH3L, ZBTB35, SCOC, AGPAT5, CCNE2, CCDC68, COPB1, ALCAM, RTN4, UNC13B, NOTCH2, RNF111,
NUDT3, UTY, TMEM167A, YME1L1, TSEN15, FUT9, CEP135, BBX, EPHA5, CARD8, CNKSR2, WNT5A, DUSP6, DSTN, TTC8, PABPC4, SLC39A8, EIF2AK2, MAP2, HEATR5B, LEPROTL1, IL15RA, MARS2, CNIH1, TRAPPC8,
CCT6A, FOS, SLC39A10, CILK1, PTPN12, HERC4, IRS2, PRKD3, MAFK, BTBD3, SREK1IP1, PEX2, MAP2K4, FGF2, TOP1, TMEM33, RAI1, KBTBD8, TECRL, GALNT11, BTBD1, STX12, NCOA4, SLC35F5, CIAO2A,
TEAD1, MAP4K3, ARIH1, SLC1A3, TRAF6, STRN3, UBA6, SEPTIN10, TRIM35, NUP50, DDX6, UBE2E3, MMS22L, PCDHB14, STK4, INSIG2, NSUN4, CREB1, SLC25A22, LMAN1, MBNL3, GCNT2, COA4, STAU2, PHACTR3,
USP45, HTRA2, LIMCH1, MTMR9, PLEKHA5, GSKIP, ANKRD17, PTGES3, RAP1A, EIF2S2, NAA25, PCGF5, MORC3, ATP6V1C1, NTRK2, LRP6, ATP2B1, ZNF791, RGCC, ANKS1B, ARF1, BIRC2, FIGN, PLEKHB2, OSTF1,
RSBN1, ARF6, CREBRF, DHX40, CAV2, ZNF248, RBSN, KCNT2, PJA2, KRAS, DCP2, PPFIBP1, CA12, PRRX1, AP1S2, CHD7, RASSF2, GHITM, SV2B, DDX46, PITPNM3, ASNSD1, CCDC18, ABCD3, EP300,
PITPNC1, E2F7, SEC63, MDM2, GORASP2, TPD52L2, AC118553.2, FNIP1, WNK1, NUP58, RABGGTB, MKLN1, PON2, SRSF7, SNRPB, ANXA4, LIPA, TMEM65, ZNF264, WSB1, DGKI, GAS1, ITGA2, LNPK, MBD1,
PCDHA9, ANLN, ORC5, ZNF106, CLPX, MCMBP, ATP11B, STXBP5, L3HYPDH, BASP1, DUSP19, RALA, SMG1, CAMSAP2, UBR7, GABARAPL2, ITSN2, RGS1, ATP5MC3, RPS6KA3, PPIG, EPS15, ERI1, SETD7, PCDHA10,
PAM, MECOM, PLCB1, ZBTB43, MYO1B, HNRNPC, RAB5A, TMSB10, MCL1, RC3H2, PCDHA5, MON2, MACROH2A1, ZBTB34, NCOA1, MPZL2, RBM12, SUN2, CD2AP, TNFRSF11B, ODF2L, DLG1, HELLS, FAT3, TTBK2,
CSNK2A1, WASHC4, STK39, STOM, FEM1C, YWHAG, RNF214, CACUL1, H1-0, ARID5B, SMAD5, ROBO1, VPS13C, KIF5C, KLHL13, SORT1, ZFP28, KLF7, SHPRH, SLMAP, RAB39A, VEZF1, IFIT1, ZDBF2, SP1,
TAOK1, NHLRC2, AC116366.1, F2RL1, PCDHA8, RFK, HNRNPU, ZNF503, H3-3B, SYAP1, ATF6, ELOVL5, DCDC2, FMR1, ETV1, TFRC, GJC1, USP6NL, PDE4B, HCFC2, CAPZA2, PCDHAC1, LGR4, AC244197.3, EPAS1,
KLHDC10, PDE4D, PRPF40A, NPHP3, TMF1, MLLT1, PNRC2, ZNF675, SF3B1, RFC3, CBLN4, TIFA, TWF1, TXNDC9, ELOVL6, LAMTOR3, ANTXR1, ELOVL2, F3, HS3ST3B1, WDR17, SETD2, BNIP2, BACE1, AASDHPPT,
CLIP1, SAXO6, TAF3, ANKRA2, CCL20, RIC1, ZFP36L2, GPATCH2L, ASB3, KLHL28, FOXP1, AKIRIN1, TRNT1, ALG9, FKBP14, RANBP6, ZSWIM6, COL5A1, CD58, SRSF1, ATAD2B, POGK, YPEL2, FOXC1, NR2F2,
PELI2, PROX1, MMGT1, PRELID3B, RBCK1, SRSF5, ZBTB18, NKX2-2, ZDHHC21, HMBOX1, FRMD6, STK17B, PLK2, PXYLP1, NEMF, PCDHA2, CTNND1, NFE2L2, SVEP1, DNASE1L1, ASTN1, AL096711.2, MIS18A, PRC1, RREB1,
TNKS2, POGZ, FLT1, ROCK2, NUS1, BAMBI, IQCK, ACKR3, CD69, CLTC, DKK3, PSMC6, DYRK1A, DYRK2, SOWAHC, PLAGL2, FAT4, DCP1A, CPOX, HNRNPLL, EML1, LDLRAD4, DMD, RBM4, INSIG1,
CDK6, MED6, RIT1, U2SURP, MTERF1, PPM1A, AKT1, KLHL5, NLN, CNOT4, GLO1, ZNF260, SSH2, TNRC6A, ANKLE2, VKORC1L1, PURA, CAPN2, CNST, EIF4E, HSPA4L, CA8, VWA5A, CARF, AC098850.3,
DLC1, TOGARAM1, EFNB2, BAG2, SCN2A, PDPK1, PPTC7, CAST, SAMTOR, MINDY2, MLX, UBE3A, TMEM161B, PLN, GULP1, ANKS1A, DNAJC13, RORA, SCFD1, PTBP1, METRNL, EPG5, AL136295.1, FAM91A1, FOXG1,
CAPRIN1, KCNMA1, SPOPL, PPM1D, NAA16, ITGB8, NUMBL, HNRNPA0, TPP1, DNMT1, VAMP4, SPOCK1, ABI2, PYGO2, DCTN4, MAPK1, TM9SF2, NDN, SSR1, IQSEC1, PARP8, RPL22L1, PALM2AKAP2, DYNC2LI1, PREX1,
NDRG4, CNN3, IRF8, SESN3, ZNF217, STARD13, ZBTB6, ZNF304, DYNLT3, MTFMT, ZNF770, ACP3, RAB14, NR2C2, TASOR, TOR1AIP2, CAMTA1, PPP1R2, MEX3C, PCDHAC2, RRP1B, ZIC5, HELZ, SVIP, CACNA1D,
CHMP1B, PRKCD, RBM23, MEGF9, NAP1L5, AUTS2, SENP7, ARHGEF40, GPRASP3, ZNF275, FGF5, OSTM1, PLPP3, LOXL2, AGGF1, MET, PFDN1, ADIPOR1, MTX2, SULF2, BLTP2, RND3, LMO4, NUFIP2, SLC25A32,
PEG10, ELP4, MIER3, ATP1A1, AAK1, OSBPL8, TMEM181, VAV3, SNX27, DHX37, PIP4K2A, IPO8, RABGEF1, HEXA, CEP44, SPRED1, SATB2, APCDD1, TMEM18, SLC38A1, SLC11A2, LIN7C, PHF20, ESM1, AP2B1,
ZNF618, NCEH1, RPS15A, PM20D2, ASCC3, COPS2, PKP2, GRPEL2, STAG2, TBX2, ING3, PCDH7, MBD2, RNFT1, EIF5, EMP1, SEMA3C, KMT5B, NHSL1, GADD45B, DUSP2, FBLN2, RAB33B, CDC14A, BZW1,
ARID2, CCNA2, RCHY1, KCNIP4, ZNF43, TSC22D4, SCRN3, ARL5A, KIAA1191, SLC25A27, RAP1B, TMEM196, CALCRL, TGIF2, SYNJ2BP, AK4, PIK3C2A, ZNF780B, BUB3, ACTR10, SLC12A2, JMJD1C, PHACTR2, DEPDC1, RAMAC,
GNG12, FBXO36, PABIR2, WDFY1, KPNA6, PAXBP1, LTBP1, NEGR1, CD47, CTTNBP2NL, ENDOD1, PSAT1, TP53INP1, NEDD4, USO1, CLDN12, OAT, NFIA, DNAJB14, PABPC3, RPRD2, MBLAC2, ENAH, ADORA2B, CYTH3,
MAML1, TRIM24, TLE4, DZIP3, SUCO, SNRNP27, BLOC1S6, FOXO1, XPO4, ATP8B2, DCK, ZNF12, HSPA4, BDNF, ELK4, PNISR, PTPRE, ATXN1, TNKS, MEF2C, MAP3K2, ASF1A, COX20, RALGAPB, WDFY2,
ZFX, NDC1, ABCA1, ZBTB1, GCLC, NCAPG, CPEB1, AGFG1, DLD, EPB41L1, USP15, CCDC144A, STRADB, SYPL2, OLFM3, FOSL2, ARMCX3, MRPL19, NOTCH1, UHMK1, FOXO3, PTPRG, FAR1, CCT2, ARPC4,
JARID2, OCIAD1, SPAG9, ZCCHC14, AL355312.5, SIKE1, PIKFYVE, SPDL1, NF1, ATP6V1G1, LEPR, ARHGEF26, MFSD6, MAP9, PUM2, RP2, CCDC90B, KMT2C, OXR1, SNX13, PPP1R9A, RNF11, STT3B, PCDHA3, TOR2A,
SUPT4H1, REST, UFL1, VPS26A, SLC6A17, CAMK4, CHD9, CCSAP, IFIT5, RPL38, MBTD1, CXADR, PPP2CA, NEUROD1, HSPH1, CENPQ, PRKCE, MARK1, EPHA4, PPM1L, TMEM267, JADE1, JAK2, PCNP, MOB4,
ZNF714, CD46, RABGAP1, ZBTB41, NCOA3, IPO5, ZNF24, UACA, SSR3, FAM8A1, SPTBN1, GJA1, SCYL2, LSM14B, ZC3H14, MEF2D, TPPP, CCDC186, PCMTD1, ATAD5, IGFBP7, SYNE1, AKAP12, EDEM3, DST,
ATF2, SHTN1, TMEFF2, CANX, LOX, ATP11A, SCRN1, DUS4L-BCAP29, SGTB, ZNF175, TRIP13, SECISBP2L, RAB11A, COPB2, EXOC8, TMED7, SLC26A2, SFMBT2, SATB1, TMOD2, SLC44A1, TNRC6B, YTHDC2, AFF1, SPRY4,
STEAP3, UBL3, NDUFB5, TGFA, SNCA, NOM1, ARL5B, RFTN2, ARFGEF3, IRF2BP2, PDLIM5, UBE2W, KCNC4, RFXAP, XRN1, AKAP11, SMIM14, GINS3, NTN4, AKAP10, SRSF10, SMARCAD1, FEM1B, MMD, ADD3,
KIF20A, ALKBH8, HOXD10, KLHL24, SAV1, PRTG, BHLHE40, SRPX, ZNF280B, RNF217, BTN2A1, STK38L, NRP1, ZBTB4, SUMO3, ETNK1, ZNF207, DENND5B, RRS1, LONRF2, TNFSF9, SLC35F1, KDM3B, QKI, CEBPA,
SMIM15, DUSP10, AC009879.2, API5, AHDC1, ABHD13, ZNF800, RNF13, AC012213.5, ANKRD12, GAS7, CBR4, HMGB3, TET3, MOSPD2, CALCR, SLC38A2, SCARB1, ZDHHC5, SYNE2, RHOQ, CDC42SE2, ZNF566, ACTR3, CCNL1,
ANKRD46, ADAM10, CERK, CDC73, TXNRD1, PCMTD2, COL9A3, DSG2, GCH1, IDI1, ANK3, SLIT3, TRAM1, DESI1, PNRC1, PTP4A1, NOG, MTARC1, TFPI, NCOA2, ESYT2, RNF2, DPY19L1, LMLN, NSUN3,
ELOC, TRERF1, LMBRD2, DDAH1, AGFG2, ZFP36, HSDL2, NID1, TIMP3, GABRB2, MBNL1, IL6ST, ST8SIA2, KTN1, SERPINI1, HYCC1, RFWD3, HIBADH, C5orf24, AFF4, SNX1, LRRC58, HOXB8, TXNIP, FAM174A,
BCL2, PER3, SMIM3, CNOT8, PRKAB2, SLC30A7, RNF4, MZT1, ZNF708, NRXN1, HPRT1, MANEA, SPAST, HEXIM1, HACD2, ARFGEF2, DNAJB12, LIMD1, DDHD2, MED12L, SPTSSA, DOCK10, CERS6, NCKAP1, ATPAF1,
MCFD2, MICU1, CALM1, AC012254.2, KCTD20, MAP3K7, NETO1, ZEB2, RELCH, ZNF711, PDK1, TM4SF18, NSD2, BICD2, MACC1, YIPF4, LARP4, PLAC8, RRP15, LRRFIP1, DEK, ATP11C, RAB5B, CD200R1, CTDSPL2,
UBE2V2, DCUN1D1, PCDHA12, AIMP1, ARMCX5-GPRASP2, ACBD5, MMP14, DSC3, GABARAPL1, ITGB3, EHHADH, ZNF292, MED13L, AC104472.3, GNB2, ZEB1, REEP5, MAK, BIRC6, SHOC2, OTUD4, RCC2, SEL1L, MTDH, ZNF451,
AK3, DOCK1, SUV39H2, FKBP1A, FEZ2, NCAM2, LMAN2, TMED2, HUWE1, FAS, FAM135A, TMEM68, DENND1B, ETF1, ACER2, MTCH2, POLK, ITPRIPL2, MAGT1, RDH11, ZNF397, LYVE1, WDR75, YWHAB, HSBP1,
KHSRP, CDK19, NEBL, SLC35A5, AP5M1, GNL3, RASAL2, AP001931.2, CORO1C, KRABD4, BAZ1A, NEXN, PIK3R4, TAPT1, CDC42EP3, MTHFD2, RAPGEF2, METAP1, IQGAP1, DOCK4, OSGIN2, ACTR2, BNIP3, PCDHA6, CAT,
SRP9, SLF2, LNPEP, SLC16A14, SGPL1, HOOK1, ACAP2, GP2, MMP16, N4BP2, HNRNPA1, ZNF614, MAN1A2, DICER1, CHORDC1, SLC41A2, MYO9A, UBAP2L, PIGK, TSPAN13, SCML2, IFNAR1, RANBP9, CLDND1, KIF5B,
WASF1, NEDD4L, RNF144B, RBM7, TGFBI, AMOTL1, JRKL, FBXO8, RNF128, LPGAT1, CCDC28A, CHMP4C, TENT2, MTRFR, AC068831.6, C1QBP, SLK, MACIR, BSDC1, CHML, SLC4A7, NF2, COL4A1, CLIP4, ADNP,
KAT7, CCDC43, XPO1, RHOU, TBX3, GATA3, TSN, HDHD2, SCAF4, SPATS2L, ELOVL7, QSER1, RBM27, CAVIN2, PPP6R3, PDCD10, SLC5A3, GREM1, SLC41A3, TBC1D9, FRS2, RNF38, CEP170, PELI1, NECAB1,
PCDHA1, DENND11, LARP4B, CYBB, DCAF12, BCL11A, YPEL5, TM9SF1, ZNF718, MLLT11, SYBU, SOX5, TRIM25, PLCL1, NR3C1, MAPRE3, CDC50A, N4BP2L2, TNRC18, PPP3CA, MED13, CCNI, ZNF445, MAP1B, RYBP,
RBPJ, ZYG11B, DDX3X, ZNF827, RPS10-NUDT3, PDE10A, ACSL4, TRIM2, GTF2A2, TMED4, MYORG, AMD1, SC5D, NIPBL, FAM120A, PTAR1, TFAM, USP14, KAT6A, NUP153, UGCG, PALS1, BRD10, OXCT1, XRCC5,
EFCAB14, SAR1B, KDM5A, FNDC3A, SNAP25, ERLEC1, SPPL3, ZC3H7B, GTF3C4, ATAD2, SEC23A, ANXA1, RIMOC1, GALNT7, FOLH1, RPE, PAK2, PRPS2, ADCY9, ZBTB38, MAN1A1, MIA2, LIFR, PAPSS2, NFIX,
KPNA1, PCDHA4, CCDC47, SLC71A1, FBXO30, ARRDC3, TRUB1, DNAJC11, RAC1, SLC6A15, DDX17, MCU, FBXW11, NCOR2, IPCEF1, CPEB3, GNPNAT1, BCAP29, BLOC1S4, BBS7, HHIP, GRK3, IREB2, GOLGA7, PITPNB,
NCK1, MYZAP, HOXA13, FAM168B, ETS2, CD59, TLCD4, POU2F1, HIPK2, FBXL3, RBM12B, HOXA9, HAUS3, STMP1, MAPRE2, ATMIN, NDUFS1, ERO1A, ETV3, CREBBP, ANGEL2, CCDC127, KHDC4, FRMPD4, ARL4A,
SHMT1, GDPD1, RAB23, EEA1, AQP4, KCMF1, TRIP12, LSM14A, PPP1CC, PTMA, CIITA, RAB21, VEGFC, ALDH2, RMND5A, PDIK1L, HMMR, CEMIP, FECH, TTLL7, VGLL3, EIF3E, UBE2D3, ARSB, PPM1B,
COPS8, NSD1, UBAC2, TRPC1, YTHDF1, SLC30A1, MTR, HAPSTR1, CNTFR, PCDH8, C6orf120, C21orf91, PGS1, ITPR1, MME, DNAJC6, ASPH, NPAT, NFIL3, CCL2, KDM7A, WDR72, KIF3A, USP47, TYW1,
NGLY1, PTBP3, SPRY2, STAM2, SRPK2, ZNF117, ARFGEF1, YTHDF3, FBXO11, POLQ, UBQLN1, USP25, CADM2, UBE2I, ZBTB20, GLIPR1, TSC22D2, FAM76A, ONECUT2, NET1, WTAP, SPATA6, RASA2, PDE1A, MTX3,
ARL13B, GUF1, DNAJB4, CSGALNACT2, ABCC5, TGFBR3, KLHL2, NDUFA5, MYOF, WDR82, RTKN2, PAIP2B, ARPP19, RUFY2, HECTD1, SP3, HECTD4, XIAP, GSK3B, EVI5, TRPS1, EIF4G2, RALGDS, ABL2, RCAN1,
ZCCHC24, DNAJC10, KIRREL1, ADAM9, ATP6V1B2, NUDT21, ZMYND11, ADAMTS1, RNF14, TOM1L1, YAP1, SNTB1, SEC31A, SCML1, BCLAF1, MYLK, CEP85, CMTM4, SMARCC1, ZC3H12C, LANCL1, PAPPA, ITGAV, PDP1, MYO10,
MEX3A, SUMO4, ADRB1, ARHGEF7, TMEM41B, CPEB4, IGSF3, SWAP70, PMP2, XBP1, GPX8, SLC7A11, SLITRK3, CUX1, VPS41, VHL, AHR, LSAMP, SLC24A2, SRPK1, RTN3, PRKAR1A, EFR3A, PTPN11, ARHGAP32,
SLC25A12, SEC23B, DYNC1LI2, PIGW, GOLPH3, ZMAT3, INO80D, ZNF706, ZNF236, PLEKHA1, LAMC1, FGD6, SNX4, GAB1, TCF4, TMED5, RHBDF1, CD55, BCL9L, GXYLT1, DBT, LAMP2, MAP3K1, ARL2BP, MEX3B,
EIF5A2, CCPG1, EIF3A, MPDZ, CDKN1B, PRDM2, RNF146, TRIQK, WSB2, ADAMTSL1, KIF2A, ATP1B1, YEATS4, NIF3L1, PCDHA13, NRN1, CALD1, TBL1XR1, LRP11, HLF, EIF3M, HACE1, PRRG1, SLC10A7, FHL1,
LCOR, RGS4, PAPOLA, CLMP, LRRTM3, MTRR, TMEM109, ATP5MG, CHEK1, EXOSC3, SEC24A, NAP1L1, CEBPB, NPHP3-ACAD11, PHC3, EN2, ACSL6, ZKSCAN1, BRWD1, CACFD1, AC027644.4, FAM171B, ZCCHC9, MRPL49, G3BP2,
PRDX3, RBM22, JCAD, ZNF678, DR1, SRSF2, RLIM, CEP55, EIF4G1, C11orf87, ZNF641, ZBTB21, ATL2, EID2, PDCD6IP, HNRNPA2B1, PTPRK, PRPF39, SNX9, ARHGAP12
